# cannabis abuse

Organism: Danio rerio
Source: Alliance of Genome Resources disease annotations
Evidence codes: IEA electronic annotation

A substance abuse that involves the recurring use of cannabis despite negative consequences.

Associated genes (15):
- bdnf (brain derived neurotrophic factor): marker via orthology, IEA based on Bdnf (Rno)
- cnr1 (cannabinoid receptor 1): implicated via orthology, IEA based on Cnr1 (Rno)
- comta (catechol-O-methyltransferase a): implicated via orthology, IEA based on COMT (Hsa)
- comtb (catechol-O-methyltransferase b): implicated via orthology, IEA based on COMT (Hsa)
- drd4-rs (dopamine receptor D4 related sequence): implicated via orthology, IEA based on DRD4 (Hsa)
- drd4a (dopamine receptor D4a): implicated via orthology, IEA based on DRD4 (Hsa)
- drd4b (dopamine receptor D4b): implicated via orthology, IEA based on DRD4 (Hsa)
- gria2a (glutamate ionotropic receptor AMPA type subunit 2a): implicated via orthology, IEA based on Gria2 (Rno)
- grin2ba (glutamate ionotropic receptor NMDA type subunit 2B a): implicated via orthology, IEA based on Grin2b (Rno)
- grin2bb (glutamate ionotropic receptor NMDA type subunit 2B b): implicated via orthology, IEA based on Grin2b (Rno)
- ngfa (nerve growth factor a (beta polypeptide)): marker via orthology, IEA based on NGF (Hsa)
- ngfb (nerve growth factor b (beta polypeptide)): marker via orthology, IEA based on NGF (Hsa)
- nrg1 (neuregulin 1): marker via orthology, IEA based on NRG1 (Hsa)
- ntrk2a (neurotrophic tyrosine kinase, receptor, type 2a): marker via orthology, IEA based on Ntrk2 (Rno)
- trpv1 (transient receptor potential cation channel, subfamily V, member 1): implicated via orthology, IEA based on TRPV1 (Hsa)

Identifier: DOID:9505
Synonyms: cannabis related disorder; cannabis use disorder; hashish abuse; marihuana abuse; marijuana abuse
Parent terms: is a substance abuse
